Gene set: MP_ABSENT_INCISORS
Species: Mus musculus
Database: MSigDB 2026.2.Mm, Mammalian Phenotype Ontology
Description: absence of the pairs of long teeth that are the most anterior and prominent in the jaw
Exact source: MP:0000125

Members (15):
Fuz Src Vegfa Acvr2a Msx1 Ostm1 Pax9 Csf1 Eda Satb2 Traf6 Inhba Tnfrsf11a Edar Lef1
